GO term: glial cell-derived neurotrophic factor receptor signaling pathway
Species: Sus scrofa
Database: Gene Ontology annotations
Description: The series of molecular signals initiated by a ligand binding to a glial cell-derived neurotrophic factor receptor.
Identifier: GO:0035860
Synonyms: GDNF receptor signaling pathway; glial cell derived neurotrophic factor receptor signaling pathway; glial cell line-derived neurotrophic factor receptor signalling pathway; glial cell-derived neurotrophic factor receptor signalling pathway
Parent terms: is a cell surface receptor protein tyrosine kinase signaling pathway
Child terms with annotated genes: GDF15-GFRAL signaling pathway (1)
Aspect: biological process
Evidence codes: IBA biological aspect of ancestor; IEA electronic annotation

Genes annotated directly: involved in, IEA (6):
- CDC25C (cell division cycle 25C)
- SULF2 (sulfatase 2)
- RET (ret proto-oncogene)
- GFRA2 (GDNF family receptor alpha 2)
- SULF1 (sulfatase 1)
- GFRA4 (GDNF family receptor alpha 4)

Genes annotated directly: involved in, IBA; IEA (4):
ARTN, GDNF, NRTN, PSPN
